cellular response to lithium ion (GO:0071285)
Mus musculus, miEAA, GO Annotations indirect mature

microRNAs (80):
- mmu-miR-329-3p
- mmu-miR-27b-3p
- mmu-miR-686
- mmu-miR-129-2-3p
- mmu-miR-3095-3p
- mmu-miR-101b-3p
- mmu-miR-7018-5p
- mmu-miR-467f
- mmu-miR-221-3p
- mmu-miR-669a-3-3p
- mmu-miR-669c-3p
- mmu-miR-23b-3p
- mmu-miR-384-5p
- mmu-miR-210-3p
- mmu-miR-362-5p
- mmu-miR-342-3p
- mmu-miR-222-3p
- mmu-miR-1912-3p
- mmu-miR-1192
- mmu-miR-344e-3p
- mmu-miR-302a-3p
- mmu-miR-30d-5p
- mmu-miR-410-3p
- mmu-miR-181a-5p
- mmu-miR-133a-3p
- mmu-miR-466m-3p
- mmu-miR-669f-3p
- mmu-miR-541-5p
- mmu-miR-3069-3p
- mmu-miR-301b-3p
- mmu-miR-7220-5p
- mmu-miR-27a-3p
- mmu-miR-144-3p
- mmu-miR-24-3p
- mmu-miR-6998-3p
- mmu-miR-124-5p
- mmu-miR-5626-3p
- mmu-miR-363-5p
- mmu-miR-672-3p
- mmu-miR-377-3p
- mmu-miR-466o-3p
- mmu-miR-669o-3p
- mmu-miR-1896
- mmu-miR-3093-3p
- mmu-miR-30a-5p
- mmu-miR-495-3p
- mmu-miR-3085-3p
- mmu-miR-669a-3p
- mmu-miR-23a-3p
- mmu-miR-503-5p
- mmu-miR-466q
- mmu-miR-425-5p
- mmu-miR-466i-3p
- mmu-miR-129-1-3p
- mmu-miR-466l-3p
- mmu-miR-340-5p
- mmu-miR-101a-3p
- mmu-miR-30c-5p
- mmu-miR-206-3p
- mmu-miR-302b-3p
- mmu-miR-291a-3p
- mmu-miR-294-3p
- mmu-miR-223-3p
- mmu-miR-17-5p
- mmu-miR-295-3p
- mmu-miR-30e-5p
- mmu-miR-125a-3p
- mmu-miR-466f-3p
- mmu-miR-126a-5p
- mmu-miR-362-3p
- mmu-miR-30b-5p
- mmu-miR-1258-5p
- mmu-miR-3064-5p
- mmu-miR-105
- mmu-miR-344d-3p
- mmu-miR-302d-3p
- mmu-miR-146a-5p
- mmu-miR-124-3p
- mmu-miR-7025-5p
- mmu-miR-690
